Organism: Schizosaccharomyces pombe
Source: PomBase single-locus phenotype annotations

Genes whose perturbation gives this phenotype (1):
- cuf1 (Cu-sensing transcription factor Cuf1): cuf1delta (deletion, transcript expression level) PMID:10593913

Phenotype: decreased RNA level during cellular response to copper ion during vegetative growth
A cell phenotype observed in the vegetative growth phase of the life cycle in which the amount of RNA measured in a cell during a cellular response to copper ions is lower than normal. Total RNA or a specific RNA may be affected.
Identifier: FYPO:0004071
Synonyms: decreased RNA level during cellular response to copper during vegetative growth; decreased transcript level during cellular response to copper ion during vegetative growth; reduced RNA level during cellular response to copper ion during vegetative growth
Parent terms: is a decreased RNA level during vegetative growth
